Organism: Mus musculus
Source: DoRothEA, low-confidence levels D and E
Confidence scale: A (highest, curated) to E (lowest, predicted from motifs or co-expression)

Confidence E, positive mode of regulation (256):
Setd3, Tmem64, Llph, Clasp1, Zfp729a, Lpgat1, Purb, Zbtb6, Gnpnat1, Phax, Fbxo28, Socs6, Yes1, Atrx, Ppara, Zranb1, Rc3h2, Mtmr9, Fam168b, Ice1, Kctd20, Ano6, Sike1, Gne, Erc1,
Topors, Mtf1, Atxn1l, Neto2, Ralgapb, Slain2, Usp34, Zfp1, Rnf139, Son, Pak2, Slc30a5, Fbxo30, Prdm4, Fyttd1, Gspt2, Thumpd1, Tmem184c, Ddx52, Med1, Ranbp2, Gtf3c4, Morf4l1, Arhgap5, Vezf1,
Shoc2, Zfyve9, Lig4, Cep104, Zfp91, 1110059G10Rik, Dnajc16, Zfy2, Rab29, Pcm1, Nscme3l, Fam13b, Rest, Smim13, Dcun1d1, Map10, Tshz3, Usp27x, Thrb, Fam120a, Ubxn2b, Sec23a, Trip12, E2f6, Rere,
Zfr, Ap5m1, Zfp92, Zfp458, Trak2, Ipo5, Cnot7, 1600012H06Rik, Zfy1, Zfp354a, Fbxo45, Smarca5, Zfp459, Atmin, Bbx, Bmi1, Utp14b, Zbtb39, Sacm1l, Qng1, Vcpip1, Gjc1, Cul1, Zfp106, Tgoln1,
Rps6kc1, Nipa2, Spire1, Ado, Utp14a, Tcf12, Tyw3, Dcaf10, Lbr, Calu, Tab2, Naa30, Crk, Ostm1, Sgms1, Usp38, Rap1a, Tmed5, Smcr8, Efcab14, Mgat5, Nfatc3, Usp47, Usf3, Prkci,
Snx19, Spty2d1, Morc2a, Eif5, Ankrd40, Tor1aip2, Rpl7l1, Matcap2, Fastkd5, Msantd4, Pdcl, Lsm14a, Wnk1, Rnf41, Mcfd2, Ranbp6, Baz1b, Thap1, Sbno1, Phf20, Ube3c, Cbll1, Osbpl1a, Mtrf1l, Sacs,
Mga, Dcaf7, Zmynd11, Vti1b, Mtdh, Ipo11, Zfp3, Usp9x, Hsd17b8, Rbmx, Pbrm1, Eif4g2, Zfp712, Naa50, Tead1, Myo9a, Trappc6a, Csde1, Dennd5b, Nckap1, Fam20b, Ipo7, Huwe1, Rab3gap1, Trim37,
Tigar, Bag5, Tes3-ps, Tspyl5, Cgrrf1, Rbmxl1, Rock2, Sephs2, Unc119b, Sec62, Nkapl, Kpna4, Reep3, Fbxw11, Nsd1, Golga7, Zfp729b, G3bp2, Osbpl11, Spart, Zfp759, Morc2b, Dock11, Trim44, Mycbp2,
Bmpr2, Rbsn, Sos2, Pnma1, Clock, Zbtb1, Arhgap35, Ctr9, Lzic, Zfp189, Atxn7l3b, Eif5a2, Zfp639, Ubqln2, Exoc8, Ktn1, Stard7, Arf5, Rtl6, Ash1l, Klhl42, Sap30l, Zc3h13, Apc, Wdr82,
Usp1, Aida, Yy1, Mmgt1, Cnih1, Snap23, Cpd, Wwp1, Arl14ep, Asnsd1, Zfp748, Ddx6, Mtpn, Exoc5, Bltp2, Ubxn2a, Man1a2, Mfap3, Dph3, B230219D22Rik, Tmem245, Pde12, Kif5b, Dnajc21, Zbtb38,
Adnp, Zhx1, Cbl, Asxl2, Efr3a, Zfp281

Transcription factor: Zfp518b (zinc finger protein 518B)
